Disease: Pick's disease
Species: Rattus norvegicus
Database: Rat Genome Database disease ontology annotations
Description: A frontotemporal dementia that is characterized by a spectrum of neuropsychiatric symptoms ranging from those that affect the patient's personality to those that cause a decline in cognitive function.
Identifier: DOID:11870
Synonyms: circumscribed lobar atrophy of the brain; circumscribed lobar brain atrophy; dementia in Pick's disease; dementia with lobar atrophy and neuronal cytoplasmic inclusions; Lobar Atrophy (Brain); Lobar Atrophy Of Brain
Parent terms: is a frontotemporal dementia
Evidence codes: ISO sequence orthology

Genes annotated directly (10):
- Atf2 (activating transcription factor 2): ISO PMID:16496165
- Creb1 (cAMP responsive element binding protein 1): ISO PMID:16496165; ISO PMID:17548164
- Fos (Fos proto-oncogene, AP-1 transcription factor subunit): ISO PMID:17548164
- Hnmt (histamine N-methyltransferase): ISO PMID:11880199
- Map2k6 (mitogen-activated protein kinase kinase 6): ISO PMID:12392790
- Mapt (microtubule-associated protein tau): ISO from ClinVar PMID:10514099; ISO from CTD PMID:10604746 | susceptibility, ISO from OMIM
- Psen1 (presenilin 1): ISO from OMIM; ISO from ClinVar PMID:10441572; ISO from CTD PMID:15122701
- Snca (synuclein alpha): ISO PMID:12410393
- Sncb (synuclein, beta): ISO PMID:12410393
- Tardbp (TAR DNA binding protein): ISO PMID:18091558
